Set: substantia innominata, left
Species: Homo sapiens
Database: Harmonizome dataset Allen Brain Atlas Adult Human Brain Tissue Gene Expression Profiles
Set type: tissue
Association: gene-tissue associations by differential expression of gene across tissues
Measurement: gene expression by microarray

High expression (555):
OR2G6, COXFA4L3, HSD17B6, MARS1, TNFRSF4, NGFR, MGC72080, TAL2, CRABP2, LHX8, PMS2P2, ACOX3, SPATA1, MSTO1, LOC200726, PDCD4-AS1, WBP1L, GPR137B, ZRANB3, PRIMA1, LYPD1, S100Z, RPS6KA6, RNF7, FRZB,
TMED6, VMA21, PEX12, KRTAP11-1, WFS1, GSTM4, ATAT1, PCDH10, RPL31P11, FAM86DP, MIB1, RPL35, SUGCT, ANKRD31, IL15, EDDM3A, ALMS1P1, LNP1, COX20, RAB3B, RPS17, ALDH6A1, FAM78B, SLITRK6, CTXN3,
ARX, NKAIN3, DERL2, RPLP1, SVIL, EAF2, SIX3, LOC729973, ARRB1, NPPB, DAG1, SLC17A8, NOP9, INPP4B, ZKSCAN5, MUC3B, TMEM234, CASP7, ADHFE1, WDR45B, PSMA7, DLX6-AS1, CHAT, TYSND1, NLGN3,
PDGFRA, SLC25A1, TNIK, C12orf75, RIDA, PDE1C, NT5E, PRSS35, NXT2, TMEM131L, MIR9-1HG, GSTM1, ZAR1, CDHR1, RPS20, SYTL4, S100A16, FAM32A, PMS2P1, STON2, PLPP3, STOM, GLUD2, EPHA5-AS1, SENP8,
SMARCD3, DCX, PHGDH, ARFRP1, RPLP2, ASIC2, DGLUCY, ARMC2, PDE7B, PPP1R1B, TTPA, FAAH, LOC647030, SOX11, H1-9P, NR1I3, CROT, INSYN2A, RPL30, ZNF432, AMOT, SLC4A4, PRKAR2B, OR4K1, ASB1,
ADCY5, RXRG, RAB31, DRD3, GPATCH2L, SLC1A4, PTN, ALOX12P2, ALDH7A1, PANX3, SERF1B, ADORA2A, SBF2, TMEM272, CHPT1, DPY19L2P3, PCED1A, ACE2, RPS26P11, TKTL1, SLC25A15, NKAIN4, CST5, MPPED2, TRAF3IP2,
RPS27, GPR88, SBSN, UCMA, RGS9, SCAMP1-AS1, OSBPL8, CARHSP1, GSTM2, SLC16A8, DIAPH3, CRIPAK, PLPPR1, PCDH11X, SLC12A1, KRT10-AS1, USP24, RD3, C3orf70, DGKK, RPSAP15, CNN3, MTM1, CLEC18B, DAPL1,
ABI3BP, ABCA1, PON2, IL33, ECE2, CNMD, MEST, RPL39, MN1, FYN, PPFIA2, POLR2J, GGH, NTSR2, POU2AF3, COCH, PTPRZ1, SNTB1, SH3GLB1, CCDC88C, CNTNAP3, SNHG32, PFDN5, GRAMD2B, RPS19,
HTR1D, SLC32A1, NRAS, STRIP2, PABIR3, MRO, FAU, RPS12, CCDC196, PACRG, PALLD, PTTG1, MINPP1, DSC2, TAF8, OSTCP2, GNG7, TMEM47, ATE1, RAB34, METAP1D, FGF13, MAGEL2, TMEM45A, PTTG2,
SYNJ2BP, FAF1, SLK, KCNJ5-AS1, RPL37, ETNPPL, MARCHF10, GNAL, GJB6, DHTKD1, TRAIP, DCLK2, PARD3, ADK, CD302, LMBR1, DLX6, P2RY1, SSBP2, MXRA7, TTN, ATXN3, ARHGEF26, EGLN1, RPL32,
BORCS6, LCOR, CYP4V2, OVCH1, SLC25A16, DLX5, RPLP0, ZNF691, RHOBTB3, CACNA2D4, LHX6, MLC1, FAM86B3P, TRAF3IP2-AS1, GABRE, LOC100240735, MGC2889, UST, KCNN3, FCHSD2, GLIPR1L2, PABPC1L, MYO5B, PPP1R1A, MINDY3,
MYORG, SRI, HS6ST2, RLIM, RPS18, ACLY, HTR1E, N4BP2L2, AMIGO2, CACNG5, DTNA, ALG9, FBH1, EML1, ALDH2, RPS29, WDFY3-AS2, BMPR1B, DOCK7, NOTCH2NLA, SHISA3, SMIM30, EIF3H, MACROD2, GDPD2,
GOLM2, ADISSP, TPT1P9, DMAC1, PENK, LRRC55, PFN4, EEF1A1P24, DNPH1, SCN5A, HEBP1, TOMM70, TMEM123, MCCC2, TSPAN3, KRTAP8-1, CBL, CTAGE15, F3, PRTFDC1, PITPNC1, RPL19, PDYN, NHS, TRIM21,
UBA52, OPHN1, MYO10, KCNIP1, SLC15A2, ARHGAP6, GPAM, SLC25A6, FIGN, SERPINI2, TP53BP2, LARS2, DRD1, PLA2G3, BHLHA15, APOE, RINL, HADH, HPGD, CALB1, BCL11B, MEIS2, FXYD1, FIG4, HLA-DQA2,
LINC00310, COA5, RPS28, RNF180, IL17RB, RIPOR2, ACOT2, NEK11, LOC100129034, LOC400684, AQP4, SLC19A4P, MTARC1, SLC2A10, JAG1, TUBB1, ADGRA3, ATP8B4, PLIN5, FGF10, HTR4, CA12, ADI1, USP46-DT, ARVP6125,
MGME1, NOTCH2, TINCR, CD38, ZNF667, FHL1, SORBS1, METRN, SCO1, PGGT1B, CRACR2A, ZZZ3, SLX4IP, RPL6, GPT2, LURAP1, CSTB, SHISA9, TMEM263, RAMP1, RRP7A, RRP7BP, ARG2, FCGBP, SMG5,
CCDC86, COL11A1, PCDH11Y, SLC60A2, S100A13, ECI2, GUSBP11, ZNF701, GINM1, SDC3, NOS1, PTTG3P, GJA1, HIGD2A, ECEL1, PTDSS1, BCL2, GPR6, CHEK2, DCLK3, ZFP69, PCDHGB2, KLRC2, YME1L1, TTLL10,
MSRB2, DECR1, ST6GALNAC2, HES5, ZNF649, CD36, EEF1A1P12, CLDN23, PSMA3, TMEM220, RPSAP9, TMEM91, TMEM132E, BLCAP, SHB, LIX1, FOXO1, PDE1B, TMEM214, DPYSL5, CREG1, CCDC157, ELOB, OXTR, C1QL1,
PALS2, LDAH, NDN, SOX2, GMDS, GLB1L2, GUSBP2, DMRTC1, CMC4, WBP1, SLC7A11, CD274, INS, METTL16, RPL29, TBC1D32, PIK3C2A, LRP5, CBX5, PIERCE1, H2AB1, TPP1, PDE10A, NUP93, PLGRKT,
SLC2A13, CAMKMT, GSTM2P1, LOC100130256, LYPD6, PPP2R3B, LOC100131294, ETFA, BBOX1, YES1, TP53RK, RBMX2, SERP1, IGSF5, AHCYL1, ZNF24, HMGN5, RNPC3, RADX, PEG10, LRRC8E, LRPAP1, L3MBTL1, HEXA-AS1, GSDMD,
EYA1, MYOM1, CEP85, TUSC3, GLI4, TEX9, HAUS4, WIPF3, SOX1, HMGB3, NT5C3B, NECAB2, CYB5D1, GPHN, SLC16A3, NDUFAF8, RAB40B, CANT1, PMS2P4, DDX60, XYLT2, ABHD17C, PCP4, MAT1A, KLKB1,
DHRS4L2, CRYBB2P1, SPRED1, RAB9A, NPNT, HNRNPC, PRKD3, RIPOR3, MECOM, SLC7A14, GAL3ST4, TMED10P1, LRRC56, LINC00158, BAG1, CTSO, FAM149A, CT45A6, FERMT2, BRD7, RDH10, TRMO, C2orf72, SLC18B1, PTGDR,
CPSF2, CIMAP3, GJB2, GARIN1A, DOCK11

Low expression (587):
YIPF2, GPR132, AOC3, KCNJ4, ZNF784, PRH2, CD28, DPT, BUD13, ACP3, DEFB124, SAMHD1, GLIS1, KIAA2013, ANKRD37, BHMT, INO80B, LOC100129138, PHC1, PHOX2A, CYP3A7, TSPAN1, COQ10B, GNRH2, KIAA1586,
FKBPL, PRSS55, LOC393078, UGT2B28, FLJ45248, ANXA7, CFAP263, FBXO22, P2RX2, SPIB, C8orf76, GPR153, ITPRIPL1, HERPUD1, BAK1, TGOLN2, PPID, GAREM1, SPEM2, GPR171, C10orf88, SERPINB2, CTSA, ITGAX, HDAC8,
LBX1, CCT4, PIK3R4, ADGRD2, CERKL, USP38, MACROD1, PAX2, LCN6, MAP1S, KRTAP5-AS1, CFHR4, LOC338667, TK2, STAG3L1, ITM2B, ATP5PDP3, ZFHX2, LCE5A, PTX3, IL36R, LOC728100, GCLM, BIRC6, CNTN5,
SUSD6, UTS2R, SRPRA, CCNQP1, ZNF554, ADGRG2, NCOR1P1, MSX1, SVBP, USP6, UGT2A1, SAMD10, LAMA5, SCARF2, GMEB2, MED30, RTN4RL2, SPATS1, PGLYRP2, HAUS7, NDUFB4, NPBWR2, DCAF8L1, PRCD, PTMS,
FASTKD5, SDR16C5, EPB42, THAP7-AS1, GDNF, SUMO1P1, KRT4, GPR174, SFTPB, PCDHAC1, SLC25A24, FGL1, ZSCAN10, HOXD9, DCDC2B, ST3GAL6, LRCH4, DCANP1, IER5, LOC100129434, ING1, ZNF584, ASB8, ARAP3, GPT,
NR4A2, BCL2L15, SMIM22, ST7-OT3, FATE1, KRTAP5-3, ITGA4, INPP5B, FLJ45079, PDZD7, SLX9P1, USP32P2, TSLIG1, PPIL2, SP8, PCSK9, C6orf15, PRSS36, HSF4, BTNL2, SF3A2, LINC00475, HES7, CCDC137, ADAMTS13,
SLC35E3, HAND1, MPDZ, CMC1, APBB3, CD3G, GOLGA5, LINC00957, TXNL1, LINC02907, SCRT2, SETSIP, KRTAP4-1, FIMP1, PRM1, PLPP7, SEC24A, GAS2L1P2, ATXN7L2, DMXL1, RUMY4, LOC439951, BMP3, ASGR2, KRTAP5-6,
SNRPCP2, IFT57, SRSF2, ENO3, COX7A1, WDR70, RTN4IP1, SEPHS2, ADAM21, SIRT4, CHRND, NRN1, LOC100133150, OR2M3, TMCO6, CDC42SE1, CUL2, SLC39A13, CDC42EP5, SLC25A53, SHANK2-AS3, PDE4C, CHIT1, OCEL1, POLD3,
STKLD1, HELB, LONP2, FAM241A, MAP3K6, PABPC1L2A, ENPP3, LCE2D, OTULINL, WRAP73, LOC440173, KIAA1143, PRC1, EEFSEC, COPB1, NRTN, NLRP2, NAP1L6P, HGS, MRPL22, NFKBIA, IFT172, FBXO48, CXXC5, SYPL2,
CRYGN, DYTN, HILPDA, TRIM7, FAM135B, TMEM242, TP53TG3, LOC100132644, LOC339059, INTS5, NYX, MRGPRG-AS1, ZNF702P, TMF1, ASTN2, HYMAI, CLP1, HCG27, ZBTB46, GTF2A1, VPS13D, FHIP1A, ALOX15, POLE, CWC22,
CACNA1A, AAAS, LTBP2, NCK2, CARD19, CDS1, LARP1BP1, ASB12, NCR3, PAGE1, ZNF497, SLC10A3, F11R, SATB2-AS1, SCN10A, ARHGEF39, PLEKHA6, MC5R, KRABD1, COL26A1, WARS2, SLC15A4, ULBP2, LBX2-AS1, TNFRSF8,
GPR180, MPP4, CLK3, LOXL3, DPY19L1, GFOD2, CLDN4, SIRPD, GNMT, VSIG8, CALCA, PNPLA7, OR51G2, SDAD1, CFDP1, NHLRC4, A2ML1, CASKIN1, LOC100132240, TYR, CKAP4, PHF6, DMRT3, GSTA3, SPPL2B,
BHLHE22, TMEM217, GANAB, RPS6KA4, GPR15, BORCS8-MEF2B, CA13, TTK, ILDR1, BBS7, OR4N3P, ZNF814, PPL, PTER, USP17L8, MRPS11, ATP6V0E2, BCORL1, GAPVD1, SLC7A1, SBSPON, MEF2D, ABCC10, ACTL9, FSCN2,
DUSP1, EVI5, CATSPERE, ADAM32, EDC4, PTGIR, CYP1A2, C6orf136, LRFN3, KLHL31, TFRC, CHMP5, ASPM, VIL1, LOC645181, TFAP2C, LRRC3, MALSU1, HPSE, SLC37A4, BMP4, TEX30, FAM216A, HOXA2, NIBAN3,
TEKT4, ZNF143, TRIM46, TTC9C, CHRNA9, RCOR2, GPR68, APOL1, GGT1, BICRAL, SPATA2L, LOC442572, TBK1, TCAM1P, GABARAPL3, ANKRD11, PELP1, EIF4H, CCDC186, AKR7A2P1, CRYBB3, EXOSC2, DNAJC25, LMOD3, NRDC,
AGAP11, ARHGEF28, TRIM35, PCGF2, SETX, KRT32, SNED1, CCDC43, TBCC, MTMR14, DNAJC16, BNIP3, ELAVL4, USO1, MCF2L, GADD45B, MON2, TBC1D23, ESRP2, SLC24A5, SPRR2E, DTX4, UPF1, THPO, ADAMTSL4,
C19orf73, UGT2B10, HPF1, CARD9, RXFP4, FBXO33, SCX, PIM1, GZMB, PNPLA3, SIGLEC6, KCNQ4, LOC100132705, SLC16A7, MICALL2, VCPKMT, HR, ORC6, TCP10L, CPEB3, GPR15LG, MARVELD3, S100A3, EME1, FHAD1,
UBE2S, GNG13, OR2W3, NDUFS5P2, SYNDIG1, POLR2H, PROKR2, ARMH4, APOO, TCP1P3, CD5, OR6Q1, CHRNG, GID4, PHETA1, KCNV2, OSBPL6, CDYL2, CCBE1, TNFSF9, GEMIN7, RAB33B, ATN1, CDADC1, BAAT,
HMGB1P16, CCDC107, DTNB, LOC100132147, RNF222, LY6K, TIGD3, C9orf50, RNMT, MKRN2, MRPL9, LYZL6, WDR41, RETREG1, ZBTB9, CCDC40, PTPRB, LSG1, DBH, SBF1, KRTAP19-2, CMTM1, LINC02901, ZKSCAN8P1, LRRK1,
SNRPD2P1, DPM1, TMED4, PLEKHG7, TRMT10A, ZMYM5, ANKK1, HEATR6, KLK8, TOLLIP, DUSP4, DPPA5, SART1, LOC441722, VN1R2, FBXO10, PMPCB, SH2B2, VSIG2, DCAF15, CYP21A2, ZDHHC7, SLC39A14, PTF1A, ABCA10,
CDAN1, ALDH1A1, COPS7A, EMC8, ORM1, TOMM20L, FASTKD4, FREM1, EFCC1, RASIP1, MST1R, DNAJB14, MTIF2, UBE2QL1, SLC25A22, SLC5A2, CCNF, CEP126, NMT1, TMEM250, TMEM177, DAXX, MED17, HGD, PRPF8,
ARID5A, PRPF40B, NMRK1, DUSP8P1, RAD51C, POLRMT, PIP5K1P1, LOC341378, MKNK1, RGS6, SLC6A17, EFR3A, ZNF567, SRPK3, SLAMF8, TMEM151B, LPA, SLC37A1, ARHGAP29, NCF4, SLC23A2, GORASP2, CSK, DRC4, RNF166,
RAG1, INAFM1, GRWD1, UCHL5, CNOT10, PHETA2, HOXB6, DDX11, MAGEA12, AQP3, SPAM1, IRF3, GEMIN4, ZKSCAN7, OR5M9, NRBF2, KCNJ3, DCPS, MYSM1, IKBKG, CEMIP2, TIFA, PPM1J, TMEM41A, E2F4,
RFPL3, MAGOH, XKR7, OMP, FBXL17, SERPINF2, RNF148, FCRLB, DHRS7B, ENPP5, TLE3, TIMCCP1
